Organism: Homo sapiens
Source: Gene Ontology annotations
Aspect: biological process
Evidence codes: IDA direct assay; IEA electronic annotation; IMP mutant phenotype; ISS sequence or structural similarity

Genes annotated directly (5):
- ACAA2 (acetyl-CoA acyltransferase 2): involved in, IDA PMID:18371312
- BNIP3 (BCL2 interacting protein 3): involved in, IEA
- MIR17 (microRNA 17): involved in, ISS (part of cellular response to norepinephrine stimulus; occurs in cardiac muscle cell)
- MTRNR2L5 (MT-RNR2 like 5 (pseudogene)): involved in, IMP (occurs in endothelial cell of umbilical vein; part of response to staurosporine) PMID:19477263
- NOL3 (nucleolar protein 3): involved in, IEA

GO term: negative regulation of mitochondrial membrane permeability involved in apoptotic process
Any negative regulation of mitochondrial membrane permeability that is involved in apoptotic process.
Identifier: GO:1902109
Synonyms: negative regulation of mitochondrial membrane permeability involved in apoptotic cell death; negative regulation of mitochondrial membrane permeability involved in apoptotic programmed cell death; negative regulation of mitochondrial membrane permeability involved in programmed cell death by apoptosis; negative regulation of transport across mitochondrial membrane involved in apoptotic cell death; negative regulation of transport across mitochondrial membrane involved in apoptotic process; negative regulation of transport across mitochondrial membrane involved in apoptotic programmed cell death
Parent terms: is a negative regulation of mitochondrial membrane permeability; is a regulation of mitochondrial membrane permeability involved in apoptotic process
